Organism: Xenopus tropicalis
Source: Alliance of Genome Resources disease annotations
Evidence codes: IEA electronic annotation

Associated genes (1):
- dnaaf3 (dynein, axonemal, assembly factor 3): implicated via orthology, IEA based on DNAAF3 (Hsa), Dnaaf3 (Mmu)

Disease: primary ciliary dyskinesia 2
A primary ciliary dyskinesia that is characterized by autosomal recessive inheritance with inner and outer dynein arm defect, otitis media, sinusitis, chronic cough, recurrent respiratory infections, and variable occurence of laterality defects and has material basis in homozygous mutation in the DNAAF3 gene on chromosome 19q13.
Identifier: DOID:0110626
Synonyms: CILD2; DNAAF3-RELATED CONDITION; primary ciliary dyskinesia 2, with or without situs inversus
Parent terms: is a primary ciliary dyskinesia
